Phenotype: abnormal enteric ganglia morphology
Species: Mus musculus
Database: Mouse Genome Informatics, Mammalian Phenotype annotations of single-gene genotypes
Description: any structural anomaly or deformity of the groups of nerve cell bodies associated with the enteric neurons
Identifier: MP:0001045
Parent terms: is a abnormal enteric nervous system morphology

Genes whose perturbation gives this phenotype (12):
- Edn3 (endothelin 3): Edn3<ls>/Edn3<ls> PMID:5917257
- Erbb3 (erb-b2 receptor tyrosine kinase 3): Erbb3<tm1Gne>/Erbb3<tm1Gne> PMID:9362461
- Gdnf (glial cell line derived neurotrophic factor): Gdnf<tm1Rosl>/Gdnf<+> PMID:12668632; Gdnf<tm1Lmgd>/Gdnf<+> PMID:11774071
- Gfra1 (glial cell line derived neurotrophic factor family receptor alpha 1): Gfra1<tm1Jmi>/Gfra1<tm1Jmi> PMID:9728913
- Kif26a (kinesin family member 26A): Kif26a<tm1.1Noh>/Kif26a<tm1.1Noh> PMID:19914172
- Nup35 (nucleoporin 35): Nup35<m1Apb>/Nup35<m1Apb> PMID:27427419
- Phox2b (paired-like homeobox 2b): Phox2b<tm1Jbr>/Phox2b<tm1Jbr> PMID:10360575; Phox2b<tm1.1Heno>/Phox2b<+> PMID:22922260; Phox2b<tm2.1Heno>/Phox2b<+> PMID:22922260
- Psap (prosaposin): Psap<tm1Suz>/Psap<tm1Suz> PMID:9678511
- Ret (ret proto-oncogene): Ret<tm1Mat>/Ret<tm1Mat> PMID:15340065; Ret<tm3.1(RET)Jmi>/Ret<+> PMID:15469971; Ret<tm2(RET)Vpa>/Ret<tm2(RET)Vpa> PMID:16227613; 8 more
- Sox10 (SRY (sex determining region Y)-box 10): Sox10<Dom>/Sox10<+> PMID:20739296
- Spry2 (sprouty RTK signaling antagonist 2): Spry2<tm1Ayos>/Spry2<tm1Ayos> PMID:15937482
- Tlx2 (T cell leukemia, homeobox 2): Tlx2<tm1Sjk>/Tlx2<tm1Sjk> PMID:9176491; Tlx2<tm1Htno>/Tlx2<tm1Htno> PMID:9259577
